# Atg12-Atg5-Atg16 complex

Organism: Candida albicans SC5314
Source: Gene Ontology annotations
Aspect: cellular component
Evidence codes: IBA biological aspect of ancestor

A protein complex required for the expansion of the autophagosomal membrane. In budding yeast, this complex consists of Atg12p, Atg5p and Atg16p.

Genes annotated directly (2):
- ATG12: part of, IBA
- ATG5: part of, IBA

Identifier: GO:0034274
Parent terms: is a transferase complex; part of cytoplasm
